CSNK2A1 (casein kinase 2 alpha 1)
Homo sapiens, ChIP-Atlas target genes

Method: ChIP-seq peaks within 1 kb of the transcription start site, averaged over public experiments; at most 1,000 genes are listed

Genes ranked by mean peak score (1000):
MTRNR2L2, MTRNR2L8, NPAS4, RGPD2, RGPD1, SPATC1L, FBRS, P4HB, RFX1, OSBP, SCRT1, HTR5A, MPV17L2, CHD8, ARID4A, STIP1, SP2, DOLPP1, MPND, XKR7, SCAMP3, GOT1, EIF1, SP1, TAF5,
CIC, SCRIB, SST, EIF4A2, EPHA10, KHSRP, FUS, DNM2, CFAP418, KRABD2, EXOSC6, IQSEC3, POLR3E, GSK3B, HNRNPL, FGGY, CSKMT, C11orf98, BMAL1, CPLX2, DVL2, SNX15, KPNB1, EVI5L, EIF2AK3,
RAB5B, TAF6, GLRA1, CNPY4, MAPK8IP2, NAT10, TBC1D10B, MYL11, BABAM1, VTI1B, SLC3A2, ATP5F1B, ELOC, POLG2, DONSON, SRGAP2, SPAG7, RUMY1, CNOT1, ANP32E, WBP1L, POFUT4, AMDHD2, TOM1L2, KAT6B,
DRC3, AP2A1, PAF1, TEDC1, AKAP8, ZNF580, RBM42, CCNDBP1, ZNF672, H2BC21, H2AC21, H2AC20, LENG1, NRL, ANKHD1-EIF4EBP3, ANKHD1, CAMTA1, KDM4A, AMD1, FOLH1, CYB5R4, NEU1, GCDH, ZBTB4, POLR2A,
PEX39, NEUROD4, BTG1, DNAJC9, CKS2, CASC3, NARF, C1orf74, ZNF77, SLC25A42, H3-3B, ZNF653, TOMM40, HNRNPC, HNRNPA1, CBX5, G3BP1, PGP, TRAPPC6A, BLOC1S3, SKA2, PRR11, HMGCR, ASF1B, TCTN3,
LRCH4, FBXO24, NUCLEOLIN, MRPL53, ANKRD12, ACOX3, MXD1, ENSA, NGDN, DCAF11, CHMP2A, PRAF2, TUBB4B, SYCE2, ZC3H10, ZNF143, UBB, SELENBP1, RIT1, H4C5, DYNLL1, RAB4B, PDF, RUMY3, LRP6,
COQ8A, H4C3, WDR6, ZNF574, PPFIA2, FLOT2, POLR2J3, NRAS, INTS6, VCP, TOB1, GPR137, EIF5, ZNF460, CIRBP, TDRKH, MCU, HDGFL2, EEF1A1, PRKRIP1, CNOT3, HEXIM1, PPM1B, DYNC2I2, SLC25A28,
KPTN, TRAF7, SNAP25, DCAKD, RAP2A, CAMSAP2, RPLP0, WDR81, WDR74, TXNIP, PIP4P1, TNRC6B, MIOX, STIM2, ADAMTS1, DDX50, SRP9, SRGAP2C, RUMY2, POLD1, HNRNPAB, ZFYVE21, XRCC3, MYCBP, MIA3,
NUDT2, KIF24, PSMD8, ZNF687, H3C15, H3C14, H2AC19, H2AC18, HROB, RBM27, FAM174C, GBF1, PHPT1, MIS18A, KANSL1, SIRT4, KMT2E, SP3, PBLD, HNRNPH3, KATNB1, TMX2, PYGO2, MED19, LOC101928120,
PDIA4, RBM15, ILF2, DDX49, COPE, KLF6, FBXW4, SYNRG, NOP16, HIGD2A, ZFTRAF1, RBM4, COX20, HNRNPH1, H4C2, B3GALT4, CYB5B, URGCP-MRPS24, URGCP, PIK3R3, INPP5E, ZFP1, CCDC12, ARMC1, VEZF1,
PDXP, H2AZ2, CALR, NOL6, HNRNPF, CWC25, TOB2, PODNL1, DCAF15, ZC3H6, RAB11B, TMEM179B, RIC8A, PPP1R3F, CELSR3, TMEM120A, STT3A, CALM2, TSTD1, UBALD2, MAP3K3, WBP1, NFYC, HINT2, ACIN1,
USP1, SEL1L, CDK11A, RPL13, SRA1, SLC35B1, ZBTB5, KRTCAP3, DHRS11, C11orf65, TUBGCP6, RPL9, LIAS, HERPUD1, DYNC2I1, PPIA, BDP1, RBM14-RBM4, RBM14, NMT1, U2AF2, ISOC2, EP300, TBCCD1, SRGAP2B,
PPP2R1A, LIN52, RUMY4, DNAJB11, ALDH6A1, UBE2J2, PPOX, JUND, AGPAT4, RDH11, YJU2, SUMF2, PABPN1, GATAD2B, FSTL3, FDXR, PGAP2, ZNHIT1, PLOD3, IBA57, GPN2, C19orf53, UBE2C, MBD3, HBP1,
INTS15, NLK, ARAP1, WBP4, LOC100287896, LIPT2, GRK6, ELF1, CCNL1, POM121C, DRC8, PWWP2A, CCNI, PROSER3, HSPB6, CAD, USF3, RGL2, H4C15, H4C14, AIRIM, METTL13, REEP6, PCSK4, ARHGAP19,
DDX5, TCERG1, RPS26, C19orf48P, PCIF1, MTMR4, MKNK2, DNAJB5, RMI1, HNRNPK, GATAD2A, SETBP1, SPSB3, RABIF, KAT7, IMPA1, SCAF11, DDRGK1, ADNP, ZBTB3, SLX1B, SLX1A, NPM3, CLDN4, CD320,
BOLA2B, BOLA2, SRSF6, MSTO1, L1CAM, GOLGB1, EIF4A1, WDR5, FDX2, ZNF587, PRKD1, PNPLA6, CHEK1, ACTL6A, SLC2A8, SRFBP1, PRRC2B, SETD5, CDK19, SFPQ, BCAS3, HAGH, FAM131A, FAHD1, CNPY3,
C6orf62, PRKACA, KDM4B, DDAH2, CYCS, TIMM13, SLC25A6, ZBTB2, TUBB, SLC7A11, RRP36, GLYATL1, ZDHHC16, TCP1, MRPL18, EXOSC1, SNAPC5, PMF1-BGLAP, PMF1, CENPA, CCDC90B, SRPRA, SLC50A1, GOLPH3L, ATAT1,
AMMECR1L, TMEM160, IDI1, PCBP2, CANX, UBAP2, HNRNPUL1, COPS4, AKR1A1, SLC25A17, POMZP3, NFKBIA, ZFAND2A, PLPPR2, MAT2A, IRF2BPL, SLC38A2, RMND5A, FAAP24, CEP89, BRD2, ZBTB37, HNRNPA2B1, CBX3, RALGDS,
MATR3, ASCC1, ANAPC16, SMDT1, PTBP1, PRR3, GNL1, MAK16, FRYL, USP21, SRSF5, RPS16, MAP4K2, CACYBP, ALKBH5, TTC3, TAF1D, PIGP, BKGD, ST3GAL3, H4C8, ZMAT2, UBE2S, SRCAP, PPP2R5A,
PLAG1, MVK, LOC730183, GLRX5, GART, CHCHD7, ZNF35, DDX19B, DDIT4, ARL17B, ARL17A, AARS1, MRPL28, DCTN4, ZFAND1, TMEM223, PUS7L, JUP, IRAK4, ZNF8, ZNF248, TBX3, PHB1, MAOA, CCDC112,
XBP1, RBX1, HAX1, ZNF263, ZNF133, ZBTB20, PCBP4, CAPRIN1, MAF1, FAM149B1, ECD, ATP5MC1, XAB2, FDPS, FAM117B, ZNF444, POMT2, GSTZ1, BACC1, SF1, RPL15, PLEKHA1, NUDT16L1, NKIRAS1, KMT5C,
FNBP1, TYSND1, TTC33, BRD10, INTS3, HSP90B1, COPZ1, TSPYL2, PIP4K2B, MRPS15, ISY1-RAB43, ISY1, GRHL2, APTX, RNF5, NSUN6, MRPL41, MLH1, HPS5, GTF2H1, ERCC6L2, EPM2AIP1, BOD1, AGPAT1, TARBP1,
NXF1, NFYB, GPR108, SSU72, SND1, SF3B5, ZFAND5, WARS2, PHKG2, MIGA2, KCNAB2, H2BC4, H2AC6, CLTC, C12orf57, BOD1L1, B4GAT1, PPP2R2A, TEPSIN, NDUFAF8, INPP5K, ING5, CCDC138, TSACC, PAN2,
NRDC, LIN37, FBXL17, CCT3, ACTB, USF2, SPOP, MFN2, ZNF555, SNRPA, PRDX1, LAMTOR1, DNAJB14, ACTMAP, TCF19, GGA2, CCHCR1, CCDC59, C5orf24, WHR1, SPRING1, RNFT2, OVCA2, KIFBP, DXO,
DDX39A, DDI2, ZNF775, ZMYM4, ZBTB14, TLL2, TEX14, STXBP5L, SERF1B, SERF1A, RPS8, RAD51C, LCOR, EXOSC5, DPM2, BCKDHA, XPO4, USPL1, TXNDC17, TMEM205, TBK1, SRSF11, PRPF40A, KIAA0753, IFT27,
HMGB1, HMG20B, GDF15, CCDC159, ARL6IP6, VPS26C, SRSF2, RCC1, OARD1, NFYA, MFSD11, KDM6A, DCAF8, CUL7, ARID1A, SGF29, RPL41, RPL23, RCCD1, PDSS2, MTRNR2L9, HMGCS1, CCAR1, TOM1, SGSM3,
RABL3, PRKAG1, NFATC2IP, GTF2E1, FAR1, DHRS13, ACADVL, RPS6KB2, RPL13A, NUMB, LENG8, GABARAP, EDC4, ZNF410, TSNAXIP1, RPSA, RPL5, RANBP10, PNRC1, GLCCI1, GET4, RUFY1, NFKBIZ, GTPBP3, TSC1,
TBCB, TAOK2, SIX5, RABGEF1, POLR2I, KMT2C, GFI1B, DNA2, BAD, PRDM4, NF2, NBPF12, NANP, LRRC24, YJU2B, GOLGA3, TOP2A, TIMM9, PRCC, MANF, KIAA0586, GTF2IRD2B, TRIM52, STIL, GTF2IRD2,
BANP, ABHD2, CETN3, ZNF24, TRIQK, STEAP1, PRR14, KANSL1L, GULP1, EPN1, CELF1, POLDIP3, COQ7, C1orf116, BCAR3, TEF, SLC36A4, SHOC2, POLR2H, HACL1, GANAB, EIF4EBP3, CEMP1, C3orf62, BTD,
BBIP1, TJP1, MYG1, CYTH2, ARFGAP2, ANAPC5, SENP6, RPS2, PPRC1, CCNG2, SSBP3, ZNF790, TESK2, SIAH1, PATZ1, ITGB2, EIF4G2, ABCF2, TIMM50, SPRYD3, NSMF, LINS1, CCDC61, ASB7, ZNHIT2,
RASSF1, RAB8A, LIPA, CHCHD3, CBR3, ZKSCAN2, SEC24C, PMS2, MAP3K13, LAMC1, CTNNAL1, AIMP2, SQSTM1, MYLIP, VPS39, ROMO1, PA2G4, NFS1, URB1, TROAP, PDXDC1, H4C11, C18orf32, NUCKS1, LAMTOR3,
KLHDC10, DALRD3, CLK3, TMEM60, TBL1XR1, PLPP1, PI4K2A, PHTF2, PDCL, NFAT5, ILF3, GPS2, CCDC71L, PSMA3, DUSP1, CTDSP2, ZNF830, ZNF446, RPS6KA5, RAB11A, POP5, NAALADL2, MTG1, GTF2A2, GSPT1,
DGLUCY, DDIT3, CCT6B, ACBD5, TMEM256, SWSAP1, SRSF3, RAB37, MTOR, KCTD9, FIGNL1, CUL5, CIART, CDCA2, UPF3A, POGZ, ZNF473, VRK3, PSAP, POLN, MRPS28, MPC2, MED13, HAUS3, FRG1,
DCAF6, WASHC3, TICRR, SMN2, SMN1, PPP6R3, NCK1, NANS, JMJD7-PLA2G4B, JMJD7, FOXO3, TTK, TMED4, SPTY2D1, OS9, IMPDH2, CNNM2, RNF225, ERAL1, CNEP1R1, BMI1, AURKAIP1, ZZEF1, SERTAD3, PSMB10,
NDUFS3, MSANTD4, MIER1, KBTBD4, CYB5D2, KRABD5, TXNDC16, TSC22D1, RPRD2, PSMG1, PRMT1, PPP3CB, GPR137C, GADD45G, EIF3D, CITED2, C8orf76, ATP2C1, ZNF680, TMEM80, NFKB1, ETF1, DEAF1, CCDC77, ABTB1,
TMEM94, TMBIM6, RPL18A, RNF103, IL31RA, IDH3B, HEXIM2, ABCB6, UBP1, TUBA1B, STAT2, RPS27, OTUD5, OGA, COXFA4, MAFB, ZMPSTE24, ZBTB22, TXN2, SELENOH, HP1BP3, ELK4, QKI, PPA2, HPCA,
HYCC1, COQ3, C22orf39, ATP1B1, ZNF628, ZNF254, TRMO, RBM3, MLLT10, GLUL, E2F6, ABCB8, ZBTB12, STYX, RPS14, RFX3, PLA2G6, CREBZF, C2, HAPSTR1, ZHX2, SNAP47, SLC25A3, PRRT2, POC1A,
NUP62, JMJD4, IL4I1, FIS1, ATF5, ZNF880, SERINC4, RNF220, PRR12, IRF2BP2, HYPK, DNTTIP2, CTBP1, CCDC24, ZNF865, ZMYM5, ITFG2, AMACR, TMC4, MOV10, IFRD1, CLK1, CDKN2D, BAZ2A, ARRDC3,
TSEN15, TRIB3, SFR1, NUDT16, LUC7L2, IWS1, FAM133B, EPC1, DTWD2, COX18, C10orf95, VPS4B, SLC39A10, PPP6R1, PAK2, MRPL15, LIG4, ETFRF1, DNAI7, TEX22, PTP4A1, MRPS35, MRNIP, FOXP1, SACK1E,
DCPS, COPS3, VPS9D1, TOPORS, TZMP1, EIF2S1, ATP6V1D, HBQ1, FBXW9, SRSF10, RBM8A, PRPSAP2, HES3, FDXACB1, DEGS1, CDH24, CAMK1G, CFAP68, ZNF875, ZNF207, VARS2, UNK, STRAP, UQCC5, RPLP2
